C18orf63 (Homo sapiens): relations recorded in curated interaction databases

C18orf63 interacts with EZH2 (BioGRID) [PMID 36517590]; JUN (IntAct) [PMID 25609649]; METTL14 (IntAct/BioGRID) [PMID 29507755]; METTL3 (IntAct/BioGRID) [PMID 29507755]; MYC (BioGRID) [PMID 35013218]; WTAP (IntAct/BioGRID) [PMID 29507755].